# increased susceptibility to induced thrombosis

Organism: Mus musculus
Source: Mouse Genome Informatics, Mammalian Phenotype annotations of single-gene genotypes

increased frequency, rate or severity of thrombus formation following stimulation of thrombosis by an external agent

Genes whose perturbation gives this phenotype (23):
- Adamts13 (ADAM metallopeptidase with thrombospondin type 1 motif 13): Adamts13<tm1Dgi>/Adamts13<tm1Dgi> PMID:18083848; Adamts13<s>/Adamts13<s> PMID:19109562
- Alox12 (arachidonate 12-lipoxygenase): Alox12<tm1Fun>/Alox12<tm1Fun> PMID:9501222
- Anxa2 (annexin A2): Anxa2<tm1Kah>/Anxa2<tm1Kah> PMID:14702107
- App (amyloid beta precursor protein): App<tm1Dbo>/App<tm1Dbo> PMID:28499154; App<tm1.1Wevn>/App<tm1.1Wevn> PMID:28499154
- Bmal1 (basic helix-loop-helix ARNT like 1): Bmal1<tm1Bra>/Bmal1<tm1Bra> PMID:21799179
- Fbln5 (fibulin 5): Fbln5<tm1Eno>/Fbln5<tm1Eno> PMID:15710889
- Gdf15 (growth differentiation factor 15): Gdf15<tm1Sjl>/Gdf15<tm1Sjl> PMID:23231375
- Gpx3 (glutathione peroxidase 3): Gpx3<tm1Jlos>/Gpx3<tm1Jlos> PMID:21518981
- Nt5e (5' nucleotidase, ecto): Nt5e<tm1Jsc>/Nt5e<tm1Jsc> PMID:15358667
- Plat (plasminogen activator, tissue): Plat<tm1Mlg>/Plat<tm1Mlg> PMID:8133887
- Plau (plasminogen activator, urokinase): Plau<tm1Mlg>/Plau<tm1Mlg> PMID:8133887
- Procr (protein C receptor, endothelial): Procr<tm1.1Pcl>/Procr<tm1.1Pcl> PMID:26045607
- Pros1 (protein S (alpha)): Pros1<tm1.1Ansc>/Pros1<+> PMID:19567881
- Proz (protein Z, vitamin K-dependent plasma glycoprotein): Proz<tm1Gjb>/Proz<tm1Gjb> PMID:18344422
- Ptgir (prostaglandin I receptor (IP)): Ptgir<tm1Sna>/Ptgir<tm1Sna> PMID:16614756
- Ptgs2 (prostaglandin-endoperoxide synthase 2): Ptgs2<tm3Fun>/Ptgs2<tm3Fun> PMID:19357295
- Rgs18 (regulator of G-protein signaling 18): Rgs18<m1H>/Rgs18<m1H> PMID:25969426
- Sell (selectin, lymphocyte): Sell<tm1.1Rpmc>/Sell<tm1.1Rpmc> PMID:28497779
- Serpina10 (serine (or cysteine) peptidase inhibitor, clade A (alpha-1 antiproteinase, antitrypsin), member 10): Serpina10<tm1Gjb>/Serpina10<tm1Gjb> PMID:18344422
- Serpinc1 (serine (or cysteine) peptidase inhibitor, clade C (antithrombin), member 1): Serpinc1<tm1Sai>/Serpinc1<+> PMID:11895779
- Serpind1 (serine (or cysteine) peptidase inhibitor, clade D, member 1): Serpind1<tm1Toll>/Serpind1<tm1Toll> PMID:11805133; Serpind1<tm1Moto>/Serpind1<+> PMID:17549254
- Thbd (thrombomodulin): Thbd<tm1Wlr>/Thbd<tm2Rdr> PMID:11557684; Thbd<tm1Wlr>/Thbd<tm1Wlr> PMID:11557684
- Yod1 (YOD1 deubiquitinase): Yod1<em1Smoc>/Yod1<em1Smoc> PMID:38789414

Identifier: MP:0031121
Synonyms: decreased resistance to induced thrombosis
Parent terms: is a abnormal susceptibility to induced thrombosis
